microRNA set: 4-phenylbutyric acid (PBA) + 5-aza-2'-deoxycytidine (5-Aza-CdR)
Species: Homo sapiens
Database: miEAA, SM2miR mature

microRNAs (1):
hsa-miR-153-3p
